Organism: Schizosaccharomyces pombe
Source: Gene Ontology annotations
Aspect: cellular component
Evidence codes: IDA direct assay

Genes annotated directly (2):
- cut11 (spindle pole body docking protein Cut11): is active in, IDA PMID:32848252
- nup60 (nucleoporin Nup60): is active in, IDA PMID:32848252

Further genes annotated to more specific terms (6):
nup107, nup124, nup132, nup61, lem2, apq12

GO term: mitotic nuclear bridge midzone
The central region of a mitotic nuclear bridge, distal to the main portions of the daughter nuclei.
Identifier: GO:0140512
Parent terms: is a cellular anatomical structure; part of mitotic nuclear bridge
Child terms with annotated genes: mitotic nuclear bridge midzone membrane domain (8)
